# mitochondrial outer membrane translocase complex assembly

Organism: Danio rerio
Source: Gene Ontology annotations
Aspect: biological process
Evidence codes: IBA biological aspect of ancestor

The aggregation, arrangement and bonding together of a set of components to form a mitochondrial outer membrane translocase complex.

Genes annotated directly (1):
- mtx3 (metaxin 3): involved in, IBA

Identifier: GO:0070096
Synonyms: mitochondrion outer membrane translocase complex assembly; TOM complex assembly
Parent terms: is a protein-containing complex assembly; part of outer mitochondrial membrane organization
